Cell type: Memory B cell, Bile duct, Cholangiocarcinoma
Species: Homo sapiens
Database: CellMarker 2.0
Cell Ontology: CL:0000787
Papers: PNOC Expressed by B Cells in Cholangiocarcinoma Was Survival Related and LAIR2 Could Be a T Cell Exhaustion Biomarker in Tumor Microenvironment: Characterization of Immune Microenvironment Combining Single-Cell and Bulk Sequencing Technology. Frontiers in immunology 2021 (PMID 33841428)
Tissue: Bile duct
Condition: Cholangiocarcinoma

Marker genes (5):
- CD27 (CD27 molecule): experiment (PMID 33841428)
- CD79A (CD79a molecule): experiment (PMID 33841428)
- CD86 (CD86 molecule): experiment (PMID 33841428)
- FCRL5 (Fc receptor like 5): experiment (PMID 33841428)
- SPIB (Spi-B transcription factor): experiment (PMID 33841428)
